# spinal cord disease

Organism: Homo sapiens
Source: Alliance of Genome Resources disease annotations
Further genes annotated only to more specific terms: 376
Evidence codes: IAGP association of genotype and phenotype; IDA direct assay; IEA electronic annotation; IEP expression pattern; IMP mutant phenotype

Pathologic conditions which feature SPINAL CORD damage or dysfunction, including disorders involving the meninges and perimeningeal spaces surrounding the spinal cord. Traumatic injuries, vascular diseases, infections, and inflammatory/autoimmune processes may affect the spinal cord.

Associated genes (272):
- ABCC8: marker, IEP PMID:20410530 | implicated via orthology, IEA based on Abcc8 (Rno)
- ACAN: marker via orthology, IEA based on Acan (Rno)
- ADAMTS13: marker via orthology, IEA based on Adamts13 (Rno)
- ADARB1: implicated via orthology, IEA based on Adarb1 (Rno)
- ADCY3: marker via orthology, IEA based on Adcy3 (Rno)
- ADCYAP1: marker via orthology, IEA based on Adcyap1 (Rno)
- ADIPOQ: marker, IEP PMID:16213239
- ADORA1: marker via orthology, IEA based on Adora1 (Rno)
- ADORA2A: marker via orthology, IEA based on Adora2a (Rno)
- ADRA1A: marker via orthology, IEA based on Adra1a (Rno)
- AGER: marker via orthology, IEA based on Ager (Rno)
- AIF1: marker via orthology, IEA based on Aif1 (Rno)
- AKT1: marker via orthology, IEA based on Akt1 (Rno)
- AMIGO3: marker via orthology, IEA based on Amigo3 (Rno)
- ANKRD1: marker via orthology, IEA based on Ankrd1 (Rno)
- ANP32B: marker via orthology, IEA based on Anp32b (Rno)
- ANXA1: implicated, IDA PMID:17917587 | marker via orthology, IEA based on Anxa1 (Rno)
- ANXA2: marker via orthology, IEA based on Anxa2 (Rno)
- ANXA2P2: marker via orthology, IEA based on Anxa2 (Rno)
- ANXA5: marker via orthology, IEA based on Anxa5 (Rno)
- APAF1: marker via orthology, IEA based on Apaf1 (Rno)
- APEX1: marker via orthology, IEA based on Apex1 (Rno)
- APOE: implicated, IAGP PMID:18581664 | marker via orthology, IEA based on Apoe (Rno)
- AQP1: marker via orthology, IEA based on Aqp1 (Rno)
- AQP4: marker via orthology, IEA based on Aqp4 (Rno)
- ATG5: marker via orthology, IEA based on Atg5 (Rno)
- ATG7: marker via orthology, IEA based on Atg7 (Rno)
- ATM: marker via orthology, IEA based on Atm (Rno)
- ATP2A1: marker via orthology, IEA based on Atp2a1 (Rno)
- ATP2A2: marker via orthology, IEA based on Atp2a2 (Rno)
- BAMBI (BMP and activin membrane bound inhibitor): marker via orthology, IEA based on Bambi (Rno)
- BAX: marker via orthology, IEA based on Bax (Rno)
- BCAN: marker via orthology, IEA based on Bcan (Rno)
- BCL2: marker via orthology, IEA based on Bcl2 (Rno)
- BDNF: implicated, IMP PMID:16022868 | marker via orthology, IEA based on Bdnf (Rno)
- BECN1: marker via orthology, IEA based on Becn1 (Rno)
- BMP2: implicated via orthology, IEA based on Bmp2 (Rno)
- BMP4: implicated, IDA PMID:18803859 | implicated via orthology, IEA based on Bmp4 (Rno)
- BNIP3: marker via orthology, IEA based on Bnip3 (Rno)
- BNIP3L: marker via orthology, IEA based on Bnip3l (Rno)
- BRCA2: marker via orthology, IEA based on Brca2 (Rno)
- C1QB: marker via orthology, IEA based on C1qb (Rno)
- CAPN1: implicated via orthology, IEA based on Capn1 (Rno)
- CAPZB: marker via orthology, IEA based on Capzb (Rno)
- CARD16: implicated via orthology, IEA based on Casp1 (Rno)
- CASP1: implicated via orthology, IEA based on Casp1 (Rno)
- CASP12: marker via orthology, IEA based on Casp12 (Rno)
- CASP3: implicated via orthology, IEA based on Casp3 (Rno)
- CASP9: marker via orthology, IEA based on Casp9 (Rno)
- CAV1: marker via orthology, IEA based on Cav1 (Rno)
- CCL13: marker via orthology, IEA based on Ccl12 (Rno)
- CCL2 (C-C motif chemokine ligand 2): marker via orthology, IEA based on Ccl12 (Rno), Ccl2 (Rno)
- CCL7: marker via orthology, IEA based on Ccl12 (Rno)
- CCL8: marker via orthology, IEA based on Ccl12 (Rno)
- CCND3: marker via orthology, IEA based on Ccnd3 (Rno)
- CCNE1: marker via orthology, IEA based on Ccne1 (Rno)
- CCNH: marker via orthology, IEA based on Ccnh (Rno)
- CCR1: marker via orthology, IEA based on Ccr1 (Rno)
- CCR2: marker via orthology, IEA based on Ccr2 (Rno)
- CD163: marker via orthology, IEA based on Cd163 (Rno)
- CD274: marker via orthology, IEA based on Cd274 (Rno)
- CDC42: marker via orthology, IEA based on Cdc42 (Rno)
- CDK1 (cyclin dependent kinase 1): marker via orthology, IEA based on Cdk1 (Rno)
- CDK19: marker via orthology, IEA based on Cdk19 (Rno)
- CDKN1B: implicated via orthology, IEA based on Cdkn1b (Rno)
- CHL1: marker via orthology, IEA based on Chl1 (Rno)
- CNR1: marker via orthology, IEA based on Cnr1 (Rno)
- CNR2: marker via orthology, IEA based on Cnr2 (Rno)
- CR2: marker via orthology, IEA based on Cr2 (Rno)
- CRH: marker via orthology, IEA based on Crh (Rno)
- CRP: implicated via orthology, IEA based on Crp (Rno)
- CSF2 (colony stimulating factor 2): implicated, IDA PMID:15658127
- CSF3: implicated, IDA PMID:21953623
- CSPG4 (chondroitin sulfate proteoglycan 4): marker, IEP PMID:19604403 | implicated via orthology, IEA based on Cspg4 (Rno)
- CTSS: marker via orthology, IEA based on Ctss (Rno)
- CTTN: marker via orthology, IEA based on Cttn (Rno)
- CXCL1: marker via orthology, IEA based on Cxcl1 (Rno)
- CXCL10 (C-X-C motif chemokine ligand 10): marker via orthology, IEA based on Cxcl10 (Rno)
- CXCL2: marker via orthology, IEA based on Cxcl1 (Rno)
- CXCL3: marker via orthology, IEA based on Cxcl1 (Rno)
- CYBA: marker via orthology, IEA based on Cyba (Rno)
- DAB2: marker via orthology, IEA based on Dab2 (Rno)
- DCC: marker via orthology, IEA based on Dcc (Rno)
- DUSP1: marker via orthology, IEA based on Dusp1 (Rno)
- EFNB2: marker via orthology, IEA based on Efnb2 (Rno)
- EGFR: implicated via orthology, IEA based on Egfr (Rno)
- EGR1: marker via orthology, IEA based on Egr1 (Rno)
- EIF5A: marker via orthology, IEA based on Eif5a (Rno)
- EIF5AL1: marker via orthology, IEA based on Eif5a (Rno)
- ELANE: implicated via orthology, IEA based on Elane (Rno)
- ENDOG: marker via orthology, IEA based on Endog (Rno)
- ENO2: marker via orthology, IEA based on Eno2 (Rno)
- ENSA: marker via orthology, IEA based on Ensa (Rno)
- EPHA3: marker via orthology, IEA based on Epha3 (Rno)
- EPHA4: marker via orthology, IEA based on Epha4 (Rno)
- EPHA7: implicated via orthology, IEA based on Epha7 (Rno)
- EPHB2: marker via orthology, IEA based on Ephb2 (Rno) | implicated via orthology, IEA based on Ephb2 (Rno)
- EPO: implicated, IDA PMID:22196867 | marker via orthology, IEA based on Epo (Rno)
- EPOR: marker via orthology, IEA based on Epor (Rno)
- ERBB3: marker via orthology, IEA based on Erbb3 (Rno)
- ESR1: marker via orthology, IEA based on Esr1 (Rno)
- ESR2: marker via orthology, IEA based on Esr2 (Rno)
- F2: marker via orthology, IEA based on F2 (Rno)
- FADD: marker via orthology, IEA based on Fadd (Rno)
- FAS: marker, IEP PMID:21490053 | implicated, IDA PMID:16689665 | marker via orthology, IEA based on Fas (Rno)
- FASLG: marker, IEP PMID:21490053
- FGF1: implicated via orthology, IEA based on Fgf1 (Rno) | implicated, IDA PMID:18482974; IDA PMID:21663406
- FGF2: marker via orthology, IEA based on Fgf2 (Rno)
- FGFR2: marker via orthology, IEA based on Fgfr2 (Rno)
- FIS1: marker via orthology, IEA based on Fis1 (Rno)
- FKBP1B: implicated via orthology, IEA based on Fkbp1b (Rno)
- FLT1: marker via orthology, IEA based on Flt1 (Rno)
- FN1: implicated, IDA PMID:20347014
- FOXO3: marker via orthology, IEA based on Foxo3 (Rno)
- FOXP3: marker via orthology, IEA based on Foxp3 (Rno)
- GAP43: marker via orthology, IEA based on Gap43 (Rno)
- GAPDH: implicated via orthology, IEA based on Gapdh (Rno)
- GDNF: marker via orthology, IEA based on Gdnf (Rno) | implicated, IMP PMID:26415641; IMP PMID:28296347
- GFAP: marker via orthology, IEA based on Gfap (Rno)
- GHSR: implicated via orthology, IEA based on Ghsr (Rno)
- GJA1: implicated via orthology, IEA based on Gja1 (Rno)
- GJC2 (gap junction protein gamma 2): marker via orthology, IEA based on Gjc2 (Rno)
- GOT2: marker via orthology, IEA based on Got2 (Rno)
- GPER1: implicated via orthology, IEA based on Gper1 (Rno)
- GPX3: marker via orthology, IEA based on Gpx3 (Rno)
- GRK6: marker via orthology, IEA based on Grk6 (Rno)
- GSTA4: marker via orthology, IEA based on Gsta4 (Rno)
- HGF: marker via orthology, IEA based on Hgf (Rno) | implicated, IDA PMID:22140459
- HIF1A: marker via orthology, IEA based on Hif1a (Rno)
- HMGB1: marker via orthology, IEA based on Hmgb1 (Rno)
- HMGCS1: marker via orthology, IEA based on Hmgcs1 (Rno)
- HMOX1: marker via orthology, IEA based on Hmox1 (Rno)
- HRH3: implicated via orthology, IEA based on Hrh3 (Rno)
- HSP90AB1: marker via orthology, IEA based on Hsp90ab1 (Rno)
- HSP90AB3P: marker via orthology, IEA based on Hsp90ab1 (Rno)
- HSPB1 (heat shock protein family B (small) member 1): marker via orthology, IEA based on Hspb1 (Rno)
- ICAM1: implicated via orthology, IEA based on Icam1 (Rno)
- ID1: marker via orthology, IEA based on Id1 (Rno)
- ID2: marker via orthology, IEA based on Id2 (Rno)
- ID3 (inhibitor of DNA binding 3): marker via orthology, IEA based on Id3 (Rno)
- IFNB1 (interferon beta 1): implicated, IDA PMID:17426631 | marker via orthology, IEA based on Ifnb1 (Rno)
- IL10: marker via orthology, IEA based on Il10 (Rno)
- IL18 (interleukin 18): implicated via orthology, IEA based on Il18 (Rno)
- IL1B: marker via orthology, IEA based on Il1b (Rno)
- IL1R1: marker via orthology, IEA based on Il1r1 (Rno)
- IL1RN: implicated via orthology, IEA based on Il1rn (Rno) | marker, IEP PMID:17964877
- IL4: implicated via orthology, IEA based on Il4 (Rno)
- IL4R: marker via orthology, IEA based on Il4r (Rno)
- IL6: marker, IEP PMID:30327453 | implicated via orthology, IEA based on Il6 (Rno)
- IRF1: marker via orthology, IEA based on Irf1 (Rno)
- IRF5: marker via orthology, IEA based on Irf5 (Rno)
- ITGAM: marker via orthology, IEA based on Itgam (Rno)
- ITIH4: marker via orthology, IEA based on Itih4 (Rno)
- JAK2: implicated via orthology, IEA based on Jak2 (Rno)
- JUN (Jun proto-oncogene, AP-1 transcription factor subunit): implicated via orthology, IEA based on Jun (Rno)
- KCNJ10: marker via orthology, IEA based on Kcnj10 (Rno)
- KCNK2: implicated via orthology, IEA based on Kcnk2 (Rno)
- KDM6B: marker via orthology, IEA based on Kdm6b (Rno)
- KDR: marker via orthology, IEA based on Kdr (Rno)
- KIF3B (kinesin family member 3B): marker via orthology, IEA based on Kif3b (Rno)
- KLK6: marker, IEP PMID:16987227 | marker via orthology, IEA based on Klk6 (Rno)
- KMO: marker via orthology, IEA based on Kmo (Rno)
- LEP: marker via orthology, IEA based on Lep (Rno)
- LRP1: implicated via orthology, IEA based on Lrp1 (Rno)
- LRP5: marker via orthology, IEA based on Lrp5 (Rno)
- LUM: marker via orthology, IEA based on Lum (Rno)
- MAP1B: marker via orthology, IEA based on Map1b (Rno)
- MAP1LC3A: marker via orthology, IEA based on Map1lc3a (Rno)
- MAP2: implicated via orthology, IEA based on Map2 (Rno)
- MAP3K5 (mitogen-activated protein kinase kinase kinase 5): marker via orthology, IEA based on Map3k5 (Rno)
- MAPT: marker via orthology, IEA based on Mapt (Rno)
- MDM2: marker via orthology, IEA based on Mdm2 (Rno)
- MET: marker via orthology, IEA based on Met (Rno)
- MFN1: marker via orthology, IEA based on Mfn1 (Rno)
- MFN2: marker via orthology, IEA based on Mfn2 (Rno)
- MIF: marker via orthology, IEA based on Mif (Rno)
- MIR17: implicated via orthology, IEA based on Mir17 (Rno)
- MIR21: implicated via orthology, IEA based on Mir21 (Rno)
- MIR214: marker via orthology, IEA based on Mir214 (Rno)
- MIR411: marker via orthology, IEA based on Mir411 (Rno)
- MIR494: implicated via orthology, IEA based on Mir494 (Rno)
- MMP2: marker via orthology, IEA based on Mmp2 (Rno)
- MMP9: marker via orthology, IEA based on Mmp9 (Rno)
- MPO: marker via orthology, IEA based on Mpo (Rno)
- MRC1: marker via orthology, IEA based on Mrc1 (Rno)
- MT-ND3: implicated via orthology, IEA based on Mt-nd3 (Rno)
- MTOR: implicated via orthology, IEA based on Mtor (Rno)
- MYRF: implicated via orthology, IEA based on Myrf (Rno)
- NAPEPLD: marker via orthology, IEA based on Napepld (Rno)
- NCF2 (neutrophil cytosolic factor 2): marker via orthology, IEA based on Ncf2 (Rno)
- NEFH: implicated via orthology, IEA based on Nefh (Rno)
- NEFL: implicated via orthology, IEA based on Nefl (Rno)
- NEFM: implicated via orthology, IEA based on Nefm (Rno)
- NFE2L2: implicated via orthology, IEA based on Nfe2l2 (Rno)
- NFKBIA (NFKB inhibitor alpha): marker via orthology, IEA based on Nfkbia (Rno)
- NGF: implicated via orthology, IEA based on Ngf (Rno)
- NGFR: marker via orthology, IEA based on Ngfr (Rno)
- NKX6-1: implicated via orthology, IEA based on Nkx6-1 (Rno)
- NLK: marker via orthology, IEA based on Nlk (Rno)
- NOS1: marker via orthology, IEA based on Nos1 (Rno)
- NOS2: marker via orthology, IEA based on Nos2 (Rno)
- NOS3: marker via orthology, IEA based on Nos3 (Rno)
- NOX4 (NADPH oxidase 4): marker via orthology, IEA based on Nox4 (Rno)
- NQO1: marker via orthology, IEA based on Nqo1 (Rno)
- NRG1: implicated via orthology, IEA based on Nrg1 (Rno)
- NTF3: implicated, IMP PMID:16022868
- NTF4: marker via orthology, IEA based on Ntf4 (Rno)
- NTRK1: marker via orthology, IEA based on Ntrk1 (Rno)
- NTRK2: implicated via orthology, IEA based on Ntrk2 (Rno)
- NTRK3 (neurotrophic receptor tyrosine kinase 3): marker via orthology, IEA based on Ntrk3 (Rno)
- OLIG2: implicated via orthology, IEA based on Olig2 (Rno)
- PARP1 (poly(ADP-ribose) polymerase 1): marker via orthology, IEA based on Parp1 (Rno)
- PDCD1: marker via orthology, IEA based on Pdcd1 (Rno)
- PDCD1LG2: marker via orthology, IEA based on Pdcd1lg2 (Rno)
- PDE4D: marker via orthology, IEA based on Pde4d (Rno)
- PLA2G2A: marker via orthology, IEA based on Pla2g2a (Rno)
- PON1: implicated via orthology, IEA based on Pon1 (Rno)
- PPARD (peroxisome proliferator activated receptor delta): marker via orthology, IEA based on Ppard (Rno)
- PPARGC1A: implicated via orthology, IEA based on Ppargc1a (Rno)
- PPP1CC: marker via orthology, IEA based on Ppp1cc (Rno)
- PPP1R15A: marker via orthology, IEA based on Ppp1r15a (Rno)
- PTEN: marker via orthology, IEA based on Pten (Rno)
- PTGS1: marker via orthology, IEA based on Ptgs1 (Rno)
- PTGS2: marker via orthology, IEA based on Ptgs2 (Rno)
- PTPRZ1: marker via orthology, IEA based on Ptprz1 (Rno)
- RAD21: marker via orthology, IEA based on Rad21 (Rno)
- RARA: marker via orthology, IEA based on Rara (Rno)
- RBMX: marker via orthology, IEA based on Rbmx (Rno)
- RBMXL1: marker via orthology, IEA based on Rbmx (Rno)
- RELA: implicated via orthology, IEA based on Rela (Rno)
- RGMA: implicated via orthology, IEA based on Rgma (Rno)
- RHOA: marker via orthology, IEA based on Rhoa (Rno)
- ROBO1: marker via orthology, IEA based on Robo1 (Rno)
- RPSA: marker via orthology, IEA based on Rpsa (Rno)
- RPSA2: marker via orthology, IEA based on Rpsa (Rno)
- RYR1: implicated via orthology, IEA based on Ryr1 (Rno)
- SCN3A: implicated via orthology, IEA based on Scn3a (Rno)
- SERPINC1: implicated, IDA PMID:15792522
- SHH: implicated via orthology, IEA based on Shh (Rno)
- SIAH1: implicated via orthology, IEA based on Siah1 (Rno)
- SIGMAR1 (sigma receptor chaperone 1): marker via orthology, IEA based on Sigmar1 (Rno)
- SLC7A5: marker via orthology, IEA based on Slc7a5 (Rno)
- SLIT2: marker via orthology, IEA based on Slit2 (Rno)
- SMURF1 (SMAD specific E3 ubiquitin protein ligase 1): marker via orthology, IEA based on Smurf1 (Rno)
- SOCS2: marker via orthology, IEA based on Socs2 (Rno)
- SOD1: implicated, IMP PMID:16689664; IDA PMID:18722523
- SOX2: marker via orthology, IEA based on Sox2 (Rno)
- TACR1: implicated via orthology, IEA based on Tacr1 (Rno)
- TBP: marker via orthology, IEA based on Tbp (Rno)
- TERT: marker via orthology, IEA based on Tert (Rno) | implicated, IDA PMID:15798365
- TGFB1: implicated via orthology, IEA based on Tgfb1 (Rno)
- TGFB2: implicated via orthology, IEA based on Tgfb2 (Rno)
- THBD: implicated, IDA PMID:15307903
- THBS1: marker via orthology, IEA based on Thbs1 (Rno)
- TLR2 (toll like receptor 2): marker via orthology, IEA based on Tlr2 (Rno)
- TNC: marker via orthology, IEA based on Tnc (Rno)
- TNF: implicated via orthology, IEA based on Tnf (Rno)
- TNFRSF1A: marker via orthology, IEA based on Tnfrsf1a (Rno)
- TNFRSF1B: implicated, IMP PMID:21224756 | marker via orthology, IEA based on Tnfrsf1b (Rno)
- TOP2A: marker via orthology, IEA based on Top2a (Rno)
- TP53: marker via orthology, IEA based on Tp53 (Rno)
- TRAF7: marker via orthology, IEA based on Traf7 (Rno)
- TRPA1: marker via orthology, IEA based on Trpa1 (Rno)
- TRPM4 (transient receptor potential cation channel subfamily M member 4): marker via orthology, IEA based on Trpm4 (Rno)
- TUG1 (taurine up-regulated 1): marker via orthology, IEA based on Tug1 (Rno)
- ULK1: marker via orthology, IEA based on Ulk1 (Rno)
- VEGFA: marker via orthology, IEA based on Vegfa (Rno)
- VHL: implicated via orthology, IEA based on Vhl (Rno)
- VIM: marker via orthology, IEA based on Vim (Rno)
- VWF: marker via orthology, IEA based on Vwf (Rno)
- XDH: marker via orthology, IEA based on Xdh (Rno)
- XYLT1: implicated via orthology, IEA based on Xylt1 (Rno)

Identifier: DOID:319
Synonyms: Myelopathies; Myelopathy; spinal cord diseases; Spinal Cord Disorder; spinal cord disorders
Parent terms: is a central nervous system disease
Child terms with annotated genes: myelomeningocele (1); spinal muscular atrophy (54); Stiff-Person syndrome (3); myelitis (28); syringomyelia (1); amyotrophic lateral sclerosis (143); Spinal Cord Neoplasms (4); primary cerebellar degeneration (205)
